Zona fasciculata cell, Adrenal gland
Homo sapiens, CellMarker 2.0

Papers: Single-nuclei transcriptomes from human adrenal gland reveal distinct cellular identities of low and high-risk neuroblastoma tumors. Nature communications 2021 (PMID 34493726)
Tissue: Adrenal gland
Condition: normal

Marker genes (4):
- CYP11A1 (cytochrome P450 family 11 subfamily A member 1): experiment (PMID 34493726)
- CYP11B1 (cytochrome P450 family 11 subfamily B member 1): experiment (PMID 34493726)
- CYP17A1 (cytochrome P450 family 17 subfamily A member 1): experiment (PMID 34493726)
- STAR (steroidogenic acute regulatory protein): experiment (PMID 34493726)
